Organism: Mus musculus
Source: miEAA, NPInter mature

microRNAs (1):
mmu-miR-325-3p

microRNA set: NONMMUG006722
